# substantia nigra development

Organism: Rattus norvegicus
Source: Gene Ontology annotations
Aspect: biological process
Evidence codes: ISO sequence orthology

The progression of the substantia nigra over time from its initial formation until its mature state. The substantia nigra is the layer of gray substance that separates the posterior parts of the cerebral peduncles (tegmentum mesencephali) from the anterior parts; it normally includes a posterior compact part with many pigmented cells (pars compacta) and an anterior reticular part whose cells contain little pigment (pars reticularis).

Genes annotated directly (2):
- Fgf2 (fibroblast growth factor 2): acts upstream of or within, ISO
- Fgfr3 (fibroblast growth factor receptor 3): acts upstream of or within, ISO

Identifier: GO:0021762
Parent terms: is a neural nucleus development; part of midbrain development
